# ectoderm development

Organism: Danio rerio
Source: FishEnrichr library Phenotype GeneRIF Predicted zscore
Set type: genes predicted for the term from their co-expression with genes already linked to it

Genes (77):
snu13b, pes1, fgfr1a, rbmx, sae1, smo, apela, lfng, ackr3b, cemip2, tbx16, cdx4, col18a1a, krt8, nucleolin, panx1a, dld, pard6gb, yap1, dlx3b, sfrp1a, smarca4a, nog1, elavl1a, gli2a,
ddx39ab, arf1, dvl2, ccnd1, amotl2a, snai1a, cyp26a1, vangl2, gsc, ajuba, cers2b, crabp2b, alcamb, tp53, rac1a, ror2, lft1, akap12b, creb3l2, znf503, etv4, ybx1, ism1, frem1b, fzd7b,
fgf3, net1, slc43a1a, gspt1l, hmcn2, ctnna1, lamb1a, cdon, hes3, fzd7a, hdac1, foxa3, ssrp1a, plod1a, fbl, boc, wnt5b, gpc4, bms1, metap2b, col1a1a, id1, wls, bmp2b, ephb4b,
ryk, efnb2b
